Organism: Homo sapiens
Source: Harmonizome dataset DISEASES Text-mining Gene-Disease Association Evidence Scores
Set type: disease
Association: gene-disease associations from automated text-mining of biomedical literature
Measurement: association by text-mining

Genes (14):
BMP5, SORD, NMU, TBP, ELP1, BMP2, CYP2E1, TP53, GSTP1, HSPD1, BCHE, PCNA, CDKN2A, MMP9

Gene set: squamous cell papilloma
